# regulation of response to oxidative stress

Organism: Caenorhabditis elegans
Source: Gene Ontology annotations
Aspect: biological process
Evidence codes: IMP mutant phenotype

Any process that modulates the frequency, rate or extent of response to oxidative stress.

Genes annotated directly (4):
- prdx-2 (Peroxiredoxin prdx-2): involved in, IMP PMID:20649472
- hecd-1 (E3 ubiquitin-protein ligase;E3 ubiquitin-protein ligase hecd-1): involved in, IMP PMID:24703696
- ivd-1 (Isovaleryl-CoA dehydrogenase, mitochondrial): involved in, IMP PMID:24703696
- acs-19 (Acetyl-coenzyme A synthetase): involved in, IMP PMID:24703696

Further genes annotated to more specific terms (38):
- B0273.115 (Chitotriosidase-1)
- C18B2.2 (sulfotransferase family protein)
- C31B8.9 (sulfotransferase family protein)
- C54F6.3 (Carbohydrate sulfotransferase)
- chst-1 (Carbohydrate sulfotransferase chst-1)
- daf-2 (Insulin-like receptor subunit beta;Protein kinase domain-containing protein;receptor protein-tyrosine kinase)
- eya-1 (Protein phosphatase eya-1)
- F01D5.10 (Carbohydrate sulfotransferase)
- F17B5.4 (sulfotransferase family protein)
- F20C5.7 (uncharacterized protein)
- F25E5.2 (uncharacterized protein)
- F36D1.8 (Carbohydrate sulfotransferase)
- F40C5.1 (Transposase)
- F49D11.3 (Carbohydrate sulfotransferase)
- F49D11.6 (Carbohydrate sulfotransferase)
- F55B12.2 (Carbohydrate sulfotransferase)
- F56H6.13 (Carbohydrate sulfotransferase)
- F56H6.4 (Carbohydrate sulfotransferase)
- F59D12.3 (Sulfotransferase domain-containing protein)
- glit-1 (Neuroligin-like protein glit-1)
- ife-2 (Eukaryotic translation initiation factor 4E-2)
- K06H6.5 (sulfotransferase family protein)
- K07H8.8 (sulfotransferase family protein)
- mev-1 (Succinate dehydrogenase cytochrome b560 subunit, mitochondrial)
- rab-39 (Ras-related protein rab-39)
- rsf-1 (Ras association domain-containing protein 1 homolog)
- sesn-1 (Sestrin homolog)
- skn-1 (BZIP domain-containing protein;Protein skinhead-1)
- T09E11.3 (sulfotransferase family protein)
- T15D6.1 (sulfotransferase family protein)
- T24A6.16 (LisH domain-containing protein)
- T27C5.12 (sulfotransferase family protein)
- tsp-17 (Tetraspanin-17)
- vep-2 (Putative sulfotransferase vep-2)
- Y48G1BL.7 (Carbohydrate sulfotransferase)
- Y87G2A.16 (Carbohydrate sulfotransferase)
- ZK1025.2 (sulfotransferase family protein)
- ZK1025.8 (sulfotransferase family protein)

Identifier: GO:1902882
Parent terms: is a regulation of response to stress
Regulates: regulates response to oxidative stress
Child terms with annotated genes: regulation of cellular response to oxidative stress (1); regulation of response to reactive oxygen species (2); negative regulation of response to oxidative stress (4); positive regulation of response to oxidative stress (33)
